Organism: Mus musculus
Source: miEAA, NPInter mature

microRNAs (2):
mmu-miR-370-3p mmu-miR-376b-3p

microRNA set: NONMMUG024682
